Gene set: NoRC complex
Species: Homo sapiens
Database: Enrichr library Jensen COMPARTMENTS
Set type: proteins located in a subcellular compartment
Resource: http://compartments.jensenlab.org/

Genes (143):
STH, ERBB2, USP21, FOS, NHLH1, MFAP2, MACROH2A1, ALLC, SAGE1, CEBPB, ELF4, INS, NFKBIZ, CD1C, TAC1, RNF19A, FUCA1, EXTL3, CCS, VKORC1, PIH1D1, MYCL, MAPKAPK5, H4C15, MICALL1,
ADRA1B, TRAF3, SORBS2, CD1A, SESN1, H4C2, H4C8, CLPX, CHST8, COL5A1, BGLAP, EDF1, PTP4A2, H4C4, ELOA, DUSP9, BAZ1B, UBTF, PDE6C, SCN3A, BAZ1A, MAFB, H4C13, KIT, TXNL1,
COL5A2, NPR3, NDNF, CASZ1, H4C9, STXBP5, SLC25A46, ABCC8, LYPD4, LAMC3, CD1B, ACADM, BAZ2B, WNT10A, PMCH, BANP, MFAP5, LMO7, MET, HSCB, RPLP2, MYC, MT-CYB, H1-7, H4C6,
JUN, CHST10, BAZ2A, LIMCH1, H4C5, CNOT8, TTF1, SIRPA, CPN1, NPRL3, RRP8, MICALL2, IL3, LBP, CDIP1, ZNF215, AIMP1, H4C12, H4C14, MYBL2, TBX22, MYCN, MFRP, CLP1, MAPK8,
SLC29A4, HRAS, PIR, HAAO, MICAL1, PRNA, POLI, BEND3, SRC, NXF1, CTNNBL1, H4C16, LAMTOR3, SPTLC1, SLC38A2, TP53, HLCS, ANO6, H4C3, TAB2, PRND, IRX2-DT, KCNJ11, LITAF, CEBPA,
MAP2K2, SMARCA5, RSL1D1, NPY1R, H4C11, MARCHF2, GCA, SPTLC2, CD22, RAF1, H4C1, ROS1, MIP, MED28, FGR, GCHFR, SHKBP1, B2M
